Organism: Mus musculus
Source: Gene Ontology annotations
Aspect: cellular component
Evidence codes: IDA direct assay

Genes annotated directly (2):
- Vangl2: located in, IDA (part of skeletal muscle satellite cell) PMID:19497282
- Astn2 (astrotactin 2): located in, IDA PMID:20573900

Further genes annotated to more specific terms (18):
Msn, Trf, Rab8b, Rgs11, Rdx, Slc3a2, Grm6, Slc32a1, Gnb5, Ezr, Rgs7, Lrit3, Des, Pkp2, Trpm1, Pi4k2a, Gpr179, Pex5l

GO term: cell pole
Either of two different areas at opposite ends of an axis of a cell.
Identifier: GO:0060187
Parent terms: is a cellular anatomical structure
Child terms with annotated genes: apical pole of neuron (1); cell tip (17)
